Organism: Homo sapiens
Source: Harmonizome dataset HMDB Metabolites of Enzymes
Set type: metabolite
Association: protein-metabolite associations by manual literature curation
Measurement: association by literature curation

Genes (34):
APOA1 APOA4 APOA5 APOB APOC3 APOE CD36 CEL CES1 CETP CPT1A CPT1B CPT2 DGAT1 DGAT2 LIPA LIPC LIPE LIPF LIPG LPL MGLL MOGAT1 MOGAT2 MOGAT3
MTTP P4HB PLB1 PNLIP PNLIPRP1 PNLIPRP2 PNPLA3 PNPLA4 SLC27A1

Set: TG(22:1(13Z)/14:0/22:5(4Z,7Z,10Z,13Z,16Z))
Link: http://www.hmdb.ca/metabolites/HMDB51417
